MAF (MAF bZIP transcription factor) (part 1 of 5)
Homo sapiens, GTRD 20.06

Method: at least one ChIP-seq meta-cluster of the factor in the promoter, -1000 to +100 bp from the transcription start site

Bound genes (16148):
ZNF443 RAB35-AS1 AC009511.1 LNP1 TOP6BL GEN1 CDC37L1 GBP3 CCDC3 PDE7B ENSG00000262681 MT-ATP6 HLA-F ENSG00000231304 RSBN1L POLDIP3 ENSG00000166272 PRDM1 CRLF1 LPGAT1 APBB1IP NEURL1B ADTRP GNG13 LYST
GCAT POP5 TAGLN2 CLHC1 COXFA4L2 ENSG00000237753 PDIA4 RGL4 ZNF280B MED27 UIMC1 CIMIP6 BCL2L14 ZNF548 SRBD1 PSMG3 PKN1 ENSG00000258271 ISG15 MIR155HG QTRT2 AC022893.1 DDAH2 DNAJC16 RPLP2
LNPK SLC45A4 UVSSA ENSG00000224614 AC009831.1 KRTAP12-3 PLSCR3 SASH1 ZFAND5 GALNT4 USP34 AL035701.1 RNY4P37 STX12 ENDOG CDK16 SYF2 QARS1 ENSG00000257379 FAM20B TBL2 ENSG00000241846 LOC107984399 SLX4 AL360012.1
IPO9-AS1 AC073263.2 PTPN2 STX4 SF3B2 PTBP1 HCFC2 AC064836.3 TAX1BP1 HELB CPLX2 BAX IMP4 LOC105373496 CTNNA1-AS1 CEP164 CNN2 RNF166 LOC101926948 ZNF791 KRT17 NKAPP1 ENSG00000258465 ENSG00000258072 TPT1
MTFR1L TAT-AS1 DIP2B IRF2 ENSG00000260657 AC007637.1 CFAP418 MIDEAS ITM2A ZNF674 ENSG00000266933 ADCY3 RNF138 ADNP2 ENSG00000230155 ZNF155 AC073896.4 AC116337.3 SLC9A1 MARCHF5 RNPC3-DT WDR3 MRPS2 MRPS22 H3C7
AP002008.1 FKBP7 AGFG2 TJP1 PRPS1 TPTE2-AS1 SCAPER ICAM2 ANKRD37 LRRCC1 EMC8 TULP4 LARP1B UNC13D NMU ENSG00000241859 TRIM27 TMCC1-DT OSER1-DT SND1 AP001437.1 ARL14 CD47 ENSG00000236677 COG5
TRAJ4 CNIH4 OTULIN-DT TXNDC8 ZNF827 UGT2B7 GNB1-DT LOC124907748 FAS ARHGEF6 ATMIN NUDT21 ENSG00000246982 ATG5 LRIG3 LAT EDF1 ENSG00000233491 CHD3 AC091564.6 OTUD4 SORBS2-AS1 APBB1 ATP1B1 TSC2
AL122034.1 ENSG00000256028 ENSG00000276087 THAP12 CDS1 THBS3 ZNF790 CSGALNACT2 CFAP54 GATA3-AS1 JMY ATP6V0E2 ZFP91 WHAMM DLL1 NCAM1 SPATS2 LGALS9 SAMD4B KBTBD7 H2AC10P TRAF5 ENSG00000186369 CEP85 ZSCAN2
CDT1 UBE2V2 TCTA KANSL1L KIF3A NUP155 TNNC2 TRAJ17 AC005614.1 XPOT GCSAM ST6GALNAC3 SURF6 MTCO3P41 AL360182.2 AC004832.5 IDH3B RNU6-797P ESPL1 BDH1 ZSWIM6 POMP CEP97 COA6-AS1 SV2C
AC137630.4 AC022167.1 SSC4D HECTD2 GAS8-AS1 ZNF229 RBM15B USP8 SEPTIN2 SLC19A1 SNX24 H3C11 APOL3 INPP5D ENSG00000253720 POLR2F NCAPH C1orf174 GINS3 AL121672.1 EPHX2 CCNYL6 ELOVL6 CAPZB HSD17B12
IL15RA DAZAP1 NANOS1 ITGA9-AS1 ENGASE LAMB3 CEP152 SNX21 SLC30A6 RNF139 ENSG00000261067 CD68 SEC24B-AS1 JMJD7-PLA2G4B MYNN AP003419.2 ENSG00000226025 ENSG00000259053 IER3IP1 POM121C ENSG00000227753 CKAP2-DT DNAJB9 LOC124900193 CHMP6
DDX19B VWA1 CATSPERE AC022007.1 TNF CFAP97 ARV1 LDB1 ELF1 ITGA9 NPM1 ACACB SALL2 NRN1L CIMIP2A PIN1-DT CIRBP DUT-AS1 LPCAT3 SFI1 ENSG00000276412 IFITM3 AL513320.1 MYO1B MTPN
COPZ1 CEP83 IFI44 AGTRAP ENSG00000279430 ENSG00000283201 HLA-DMA NCAPD3 AC027279.1 MON1B AKAP17A MRFAP1L2 MMACHC PPM1A VRK2 EBP EOLA2 NPEPPS MROH1 DIAPH2 AL360181.2 TINF2 ABTB3 KLHL7 ANKRD22
MSRA GLYR1 BIRC6 ENSG00000214559 SIRT6 DNAJA1 KLF8 ENSG00000249051 FAM47E SH3BGR AL359182.1 MT-ND5 NTAN1 AF129408.1 AC111194.1 IKBKE AC068196.1 AC025287.2 AC004160.1 RNU6-8 AC051619.6 SAMD15 BBS7 LOC100419755 LINC02552
C11orf24 NF1 NME9 MRPL41 PSMA7 SUDS3 GOT1 MPG BCL6B ENSG00000256582 MAFB ARMC3 PHB1 AKT3 AC079305.3 LMF2 ENSG00000270896 ZNF345 LINC02226 ZNF480 AL596188.1 CHIC1 THEM6 CUTA RASSF2
VIPAS39 FLOT1 AC090948.2 HGS HSPE1-MOB4 DCAKD BRIX1 VWA8-AS1 ARHGEF9 ERP29 AKR1B1 EPS8 MED28-DT CHID1 CISTR C1D ELMOD3 PRMT1 NVL ENSG00000279305 TRUB2 AC040914.1 IRF5 OR51G1 CCDC57
LINC01348 INO80C ENSG00000260992 TMA16 FAM168B ENSG00000271888 VPS4A HMSD PPA1 TBC1D10B RNF144A MIR4505 HECTD4 ENSG00000272146 LUZP6 LINC02762 FAM241A EEF1AKMT1 MIR4458HG DNAJA2 KIF9 ENSG00000269859 TOMM6 POU2AF1 ISY1
COPG1 DNM1P46 CHPF2 PNPT1 ACOT2 AC015911.2 SPG11 ZNF407 NXPE2P1 CS UROS RRP9 GAPDH QSOX1 BBC3 TIGD7 ENSG00000248278 IAH1 ENSG00000280247 ENSG00000224086 H1-5 LSM10 FANCI ERCC6L ARHGEF25
CCSER1 ATIC WARS1 ANKRD42 AC122136.1 ENSG00000230299 IRF2-DT CD22 TMF1 SGTB ZCWPW1 RAET1L FAHD1 DNAJC2 ATXN1L AP005329.3 GPHRB CFAP53 CLMP RAD51AP1 MTIF3 ZHX2 ENSG00000215838 ENSG00000270775 MGRN1
GPR63 PEAK1 SPTLC2 H3C9P FO704657.1 RNF111 ZNF668 PIK3R3 C6orf52 FAM169BP AC034238.2 BLTP3A PPP1R3F NBPF1 HIBCH CPSF1 TTC36 SENP6 STAMBPL1 EPB41 LOC124903031 METTL5 IRAK1 ATG4D ZNF691-DT
AHSA2P ADCK5 MAP3K4 MTMR10 CYB5R2 GLI4 POLG KCNK6 RNU6-993P IFITM10 AC019257.2 CBLB GOLGA7B ENSG00000251504 NQO1-DT SEPSECS DLG2 GIN1 CHCT1 BLOC1S4 RPL29 GPX5 CDC40 EED C22orf46P
ENSG00000257052 MYCBP PLCL2 TONSL SLC10A5 ZDHHC14 PGD FAM149B1 MANEA-DT VCF1 LCE3D DHRS4 TAFAZZIN CIP2A NORAD DENND1B ARHGAP5 EP400 ENSG00000175779 ENSG00000167807 PATL2 CD84 ZNF202 GRK3-AS1 MIR6068
SLC35F5 MIR625 ADGRF3 AC087623.2 CNTLN RPL7AP58 PURA MRPL27 MICALL2 MRPL49P2 ENSG00000270419 ENSG00000267063 HCCS-DT RPIA BBS1 SMIM36 ENSG00000258633 MED13 SMARCAL1 AC008735.2 MIR4434 CLTCL1 AC123912.1 GNL2 THBS4
POLR1G POM121 SLA2 RARS2 CCDC34 AL137009.1 FSBP PHF19 PDE4DIP ENSG00000260729 ZNF324B ENSG00000224415 PNPLA4 RHOA URGCP-MRPS24 PSMD5 ZNF287 RELL2 AL359636.1 CPNE1 ARRB2 ZNF814 AC007029.1 EXOSC6 C16orf54
RN7SL3 ZUP1 OTUD6B TCP11L2 ENSG00000248105 MED18 ENSG00000248127 SNHG20 SLC27A1 VIM-AS1 NRARP NDUFB10 POLH MANSC1 AC099524.1 WDSUB1 HMGB1P50 LOC107985688 DTWD1 MAOA HACD3 AC073957.1 PTGES3L-AARSD1 DAO FRMD4B
GNL1 ENSG00000279673 HTRA2 RNU6ATAC APBA3 KDM7A ECE1-AS1 ZNF296 CHMP4A EPHA5-AS1 CARD8 WDR33 AP2B1 SEMA3B RNASEH1 RGS14 USP45 GIPC1 VRK1 CCT6P3 BPTF PPP6R1 ERBB3 LOC105376713 VMAC
SLC4A8 CDV3 AC007881.3 ARHGAP15 ITGAV MRPL16 ENSG00000267120 ZNF763 ENSG00000260519 ATM ATN1 SLC25A36 ENSG00000272762 GMPS ENSG00000271040 COPS6 SIAH1 SLC20A2 SNRPC C2 AC005759.1 CDPF1 RAB5IF ZSWIM2 MCF2L2P1
WDR18 DCBLD1 ZNF43 U2AF1L4 TMEM151B ZNF185 CFLAR-AS1 SSU72-AS1 PSMB1 COA4 PCBD1 HARS2 CCND2 EXT1 ENSG00000260778 LIX1L STAT5A ZNF862 TAX1BP3 LCP1 ENSG00000213406 ENSG00000235522 SMARCC2 EHD4 MAPK12
FASTK NDUFA5 C2CD2 PPP1R3E MIF4GD ACP2 SNX18 ENSG00000267764 SUPV3L1 RNA5SP85 P3H4 POLR2J DGLUCY SRSF7 LINC01531 LINC01905 HLA-C ZMPSTE24 MORN4 LZTS2 CTBP1 PCED1A AC034102.6 MIR4507 ATXN7L3B
ENSG00000264668 ENSG00000283625 ANKRD55 ENSG00000233509 ETFRF1 PARP8 TRIM13 ZC2HC1C DDX11 RNU4-60P HSD11B1-AS1 MIR7-3 MIR4736 MKRN2OS YIPF2 FNIP1 ENSG00000280161 ADAMTS6 OARD1 KRTAP21-3 ENSG00000270604 TMEM94 HSPA13 RUBCNL KIAA1143
RHPN1 MED20 PHF14 AC007336.2 DNM1L ASL SGO2 CAPRIN2 PRKRIP1 WDR70 RNU6-563P CAMK2D ENSG00000250929 MTDH SRSF1 ENSG00000259115 TESK1 DYNC2LI1 C19orf12 HSD11B1 TRDV1 AP1B1P1 WFDC8 FAM111A CBLL1
RNASEK-C17orf49 SLC66A1 TMEM11-DT DIDO1 ERCC8 MDM2 ENSG00000280014 PLP2 OR4F13P DNAH10 MIR654 BCAS4 ENSG00000280671 ENSG00000261575 ENSG00000253952 TTPAL CXCL3 RBM46 BCRP2 UBA7 GK ENSG00000122043 MIR142HG FNBP4 ZNF593
AC002310.4 LINC00933 ENSG00000118990 IL6R AL355490.2 TNK2 MIR4645 LHX4 AL592114.3 ENSG00000215110 SPNS3 CTRL PHF6 ENSG00000272410 TMIGD2 ENSG00000234663 ANAPC2 IKZF4 CNBD2 HYPK SVIP NCK1 DQX1 ABCA17P ENSG00000171570
PIK3R6 RN7SL525P AL356488.2 RPS16P7 COX5A PMCH SGSH ENSG00000259513 ENSG00000165121 POMT2 MAST1 ATP6V1D ESCO1 ENSG00000259242 AC114956.1 KATNB1 SLC39A8 RNU5E-4P ZBTB10 ENSG00000279369 C1GALT1 CALR3 ZBTB49 RTTN CLEC2D
POC1A PRSS3P3 ATP13A1 RPS12 MRPL17 GSTM3 NADK G3BP1 ENSG00000259827 DNAAF1 NRM ADAMTS10 ZNF292 ZZZ3 AC006449.1 DUS1L LINC02391 AL158817.1 DEMA1 MATR3 SEPTIN5 ODF2L TRAF1 ENSG00000261071 LINC00574
ENSG00000213888 PIAS1 METRN PSMA4 GZMK ZNF138 GADD45GIP1 ENSG00000196951 ILRUN-AS1 MTRES1P2 LRRC75B EEF1B2P5 ENSG00000236869 ENSG00000272967 POLE4 RORA SNX4 KRT4 DDX60 MADCAM1 SYNGAP1 AC023509.3 MAN2A2 TNFRSF25 PSMC3IP
USP15 CASP4 GPCPD1 PIM3 SLC25A1 LINS1 SEC31B ENSG00000254197 ZNF93 DIXDC1 LINC01281 POP4 ENSG00000272916 LNCATV HSBP1 FAM151B GLRX5 CEP72 TTI1 ENSG00000254042 UTP6 EVI5L POLR3H HJURP SNORA24
CCDC174 POGZ ERCC2 CLEC7A AL354707.1 DRAM2 PSMC6 DPY19L2P2 ADD3-AS1 ZNF500 PLAAT2 ENSG00000268107 KATNIP OR2V2 ARMCX3 NAA80 NUP107 NADSYN1 RNA5SP130 PHGDH ZWILCH TUT1 RHOT2 KHDC1 TASP1
C2orf92 RNA5SP74 WDPCP PARP2 EIF2AK4 SOAT2 LOC102723324 SYTL1 FRG1HP IARS2 LMX1B-DT ARRDC3-AS1 CD72 TCAIM LDOC1 GAPVD1 RAB30 CAVIN3 PABPC1L CLPB PNPLA6 NR3C1 CIMAP3 ENSG00000234062 ARL15
DDX55 CA5B PPP4R3B KRT15 ANKRD50 ENSG00000224043 AL732314.6 AL357033.3 SCFD1 RFC4 ENOX2 MCMDC2 TRMT10B ZSWIM5 TGFBI ENSG00000226652 EEA1 CCSAP TRAPPC11 ZSCAN18 POGLUT1 ATP1B3 CETN3-AS1 ANO9 ZNF10
ZNF571 CKMT2-AS1 STX17 CCNH EVL SLC38A1 SLCO3A1 FAM86JP IMPA2 MUS81 GTF2H4 ENSG00000262831 AKR1A1 IGF2BP3 CFAP61 KCTD3 AC016257.1 EMC1-AS1 TRMT11 RIOX2 SLBP RNVU1-31 AC131159.1 CCR5AS LOC105377134
LIPT2-AS1 THRA ERGIC3 TMEM120A LTA WARS2 OTULINL CRACR2B AC128709.1 DERL1 H4C6 EEF1G LINC02610 LTB4R MAP1A ZNRF1 PAM WIPF1 FTL TLE1 NPRL3 SETBP1 AL049597.2 CENPC S100PBP
ENSG00000258077 APPL1 SNORD48 TSSC4 DDIT4-AS1 ENSG00000230024 RPS23 FHAD1-AS1 YDJC AC024075.3 SLC7A3 LARP1 CRY1 SRGN KLHDC8B TTC13 MFSD1 ERLEC1 SPINDOC ZC3H7A BCL9 FXR1 LOC105374308 PLEKHA8P1 PEX26
EOLA1-DT SULF2 ZSWIM9 FAU CKS2 AC073133.2 GPR89P ZNF195 SFT2D1 GALC AC135782.3 ENSG00000249650 MCM6 NFATC2 PRPS2 ENSG00000263307 UBA2 HLA-DQB1 MRPS10 BANF1 ZNF429 MED24 ADAD2 ATE1 STRN4
ADAM17 SKAP2 ENSG00000277142 BNIP3L LRRC47 EHMT2 ZNF280C SNX10 SYNJ2 STAG3L5P MGP ARAP2-AS1 RPS15AP19 AC116025.2 ARHGEF2 TFAP2A MSS51 HBEGF PSD3 NSD1 ENSG00000267144 PRKCZ-DT METTL2B ABRACL CXCR3
ATP13A4 DENR TPM3P9 STARD4 CACHD1 AK9 SMIM1 ARL10 LACTB2-AS1 ASH2L CEBPZ ZNF713 CXCL2 PRSS16 SLC5A6 CRTC3 SLC2A12 METTL14-DT THAP8 ING4 PURB RAB3GAP1 ENSG00000262730 ATRX AC020978.4
RAB7A ENSG00000250222 SLC47A2 HELQ RN7SKP17 ATF1 AREL1 MOB3C LOC105370103 ERI1 ZNF888 C7orf25 ENSG00000261514 SLC25A24 EFCAB12 MIR4435-2 STK4 FAF1 SURF2 SRGAP2C AC009495.3 ZCCHC17 SUSD6 STARD3NL AC127002.2
USP2-AS1 AC006157.1 LIN9 USP6NL-AS1 AP000894.4 THOP1 LOC124904154 PGM5P2 ELP1 DBF4B CYB5D1 RNF170 ENSG00000272645 THUMPD1 HILPDA-AS1 ZNF710 ENSG00000256566 NUDT19 SOX6 JMJD1C MIR1538 LCA5 SLC35A2 CLSPN HTR3A
SLC15A3 JCAD ZNF529-AS1 VCPIP1 ARID1B SPCS1 ATP6V0CP3 TEKT3 DCPH1 TRIM66 AHR LOC124903852 ENSG00000227398 DCUN1D4 ENSG00000263809 ZNF224 TBPL1 ACAD11 ASAH1 ENSG00000162840 DNPEP TTC1 MRM2 SDC4 ZNF442
PCGF5 CDCA4 CHILL1 ENSG00000279397 ADGRA3 RAB8B CAMK4 ENSG00000269054 GGH PRPF8 RASSF5 TTC41P MIS18A AC137579.1 NEMP2-DT CDK6-AS1 PYGM ENSG00000228956 SNORD104 LINC01569 SNU13 BKGD JAK1 ARHGDIB YIPF5
SNX13 SAAL1 ENSG00000249881 ENSG00000124593 TYW1 RALGDS ZBTB5 ENSG00000279227 BUD13-DT IST1 PACC1 RNA5SP152 PANK1-AS1 MIR500A DCAF13 APOBR ABT1 WDR82 WASHC5 AC021242.3 ENSG00000247199 DCTN4 NCAPG2 PPIA COPB2
OLFM2 ZNF14 AC008149.1 AC091965.1 BET1 MRNIP AC245052.1 CTIF NFKBIE C9orf163 EPOR LOC729254 P4HA2 RAB6A PINX1 TENT5A C1orf159 ENSG00000233396 ENSG00000269968 ZZEF1 CLUHP3 MVP RAB11FIP4 TRBJ1-6 LINC01278
FBXL13 CAMKK2 MPC2 NIPSNAP2 LAMTOR3 GLS2 HDAC11-AS1 LINC01990 BEX2 PLXDC1 TRAPPC12 SASH3 RHBDD3 PGM1 ILF3 FASTKD1 SMIM10 MIR191 SNHG1 WDR91 PPP2R2A TBC1D2B RSU1 LINC02410 C1orf122
NAA20 ATP8B3 CABYR IFIT3 CNTFR-AS1 IL17RC TMEM186 ENSG00000279140 NPL RN7SL346P KIDINS220 IREB2 SAMD10 ERAL1 LIN7C CCNB1 LINC01107 C17orf75 PANX1 PDXK GNAI3 MT-TI H2AC16 TRBV20-1 PRSS27
SNAPIN LINC00243 EXOSC8 ATRN GNG4 YWHAZ AVL9 RNU6-377P CCHCR1 NPPC ERCC3 RDH14 ENSG00000275559 RABGEF1 LOC389602 SPC24 RN7SL181P SLC35D1 CEP104 ENSG00000261459 NMB DECR1 TM2D3 FGF14-AS2 PNMA1
PML CAPNS1 ENSG00000214347 WIPI2 MIR5571 AC005540.1 DRC12 C11orf65 LINC00973 KCNH8 AL139420.2 ENSG00000238287 EPHX3 IFI16 MRPL21 FER1L4 TTYH1 RUNDC1 USP40 ZNF274 ENSG00000280211 COSMOC NUBP1 GTF3A SLFN11
CBLN3 RPA2 PI4K2B KLHL9 LOC102724023 LINC03011 UGT3A2 CCDC125 PTOV1 ADI1 AL121890.5 DHX57 ELP5 KCNQ3 AC011481.1 SYNJ2BP-COX16 NAMPT-AS1 CDKN2B ENSG00000257129 THOC3 RRM1 PCMTD2 HADH RELCH RAB21
SSX2IP OSER1 NOTCH2 ASCC2 SYAP1 MAPK11 GEMIN8 TNNI3K ZFP69 ITGB3BP ZNF764 HNRNPA2B1 LINC02303 PGM2 CCDC38 POLR1A CNTNAP2 RNU6-170P EIF3I LOC124906712 MECP2 BEX4 MYO9A AC073896.5 MAPK9-DT
ZBTB45 GOLIM4 AC006238.1 PLCB4 CABLES1 SLPI FAM53B ENSG00000281613 HTD2 SEPTIN7 ACTG1 UNC79 LRRC27 ZNF799 ACSF3 ENSG00000252719 ENKUR BCL7B MIR34B CD70 C1orf56 DHX29 A1BG-AS1 DYNC1H1 EPHB1
MIR4276 GNG5 PARS2 DHX33 MARVELD1 ZNF880 XXYLT1-AS2 IL1R2 FUCA1 RNU4-38P STUB1 IFT52 MRPL52 MYO15A AC011511.3 ZNF521 WRAP73 BCOR NASP ENSG00000234336 AL645939.4 TM4SF19-AS1 AC079385.3 N4BP2L1 PIEZO1
ENTPD1-AS1 PNPLA3 PAFAH1B3 ENSG00000270611 UBE2G1 ENSG00000234283 DNAH3 LRP11 ANK3 ZNF837 RASA1 IMP3 ENSG00000186448 MIGA2 KIFC1 RAB3GAP2 GIMAP1-GIMAP5 CD79B PARVG ZNHIT3 FOXO1 CFAP410 AP001160.3 EPB41L2 LONP2
ZKSCAN4 SAMD14 GRAMD4 ENSG00000268133 PWWP3A RTL10 RND2 SLC22A4 SNORD74B SLC48A1 CORO1C FICD ENSG00000279259 IFT172 SFXN2 EIF2B4 ENSG00000263405 CBX7 AXDND1 BBS4 ST20-MTHFS C1orf162 BUD23 RHOBTB1 ZNF184
ZNF221 AL139035.1 SAP18 ENSG00000236591 ENSG00000105694 ITGA1 ANKRD36 SACK1G ZNF513 ENSG00000257839 AC027575.2 CEP76 TMEM92 VLDLR AC074286.1 IL16 MIR3142HG RIOK1 TNFSF12 TP53 CRELD2 ENSG00000204791 PPIL3 PPP1R12B ENSG00000250330
EIF2B5 U2SURP-AS1 ENSG00000158747 NIP7 GRK2 ENSG00000259080 LCA5L MUC12-AS1 PHAF1 LPIN2 TARBP1 NKAP ATP6V0E1 TPM4 ENSG00000237676 AVPR2 RPL11 EIF4ENIF1 ENSG00000236008 SELENOW PARD6B RNF5 CARS2 TSSK6 SLC46A1
GSTP1 ISL2 AL139412.1 FBXO46 DIS3L HR AASDHPPT STIMATE ENSG00000282527 DAGLB PPP2R2B MYD88 GPATCH4 GON7 CASP1 STRIP1 ARL3 CDKN2D TMEM132A ENSG00000267002 OGFOD2 GPC1 AC020978.5 DIP2A STARD9
AC233266.2 LOC107984948 BEAN1 ENSG00000186184 LINC02274 NDRG1 RFX1 GNB5 CHFR INTS10 ENSG00000279791 TBCD RNF157-AS1 GTF2H1 ANKS1A PIGW SPCS3 SSH1 ARHGAP21 KCNQ4 ANKMY1 TCP1 ABHD11 ZNF646 CCDC24
ZNF7 IL9R LSM8 PCOLCE-AS1 ENSG00000257303 DNAJC7 CCDC196 MIR150 SRCIN1 ZNF624 ERMP1 TRGV1 NIPA2 ENSG00000243680 GPX4 CLYBL-AS2 EXOC5 ASNSD1 NAPRT AL031848.2 BIK DBH-AS1 CSNK1E PSKH1 PSTK
EPN1 SLC66A3 MIR3188 TRIM29 CD63-AS1 H2BC26 TMEM106C ENSG00000227078 RHBDF2 RNA5SP155 PDK3 ENSG00000260156 CDC25A ATOSA ZFP36L1 WDR45 SORD REEP6 SLC22A11 NIBAN1 ENSG00000258359 IER5L RN7SL472P FKBPL BSN
SSR4 EFHB IKZF1 EZH1 PTEN LOC101927609 ENSG00000253917 SOX2-OT XKR6 ARSB TLR9 YJU2B NOS3 HIF1AN GCAWKR OCIAD2 NDUFAF3 VOPP1 RPL26 MIR4716 CCZ1P1 DHX16 SOCS7 ZNF596 CDH9
MIR4536-1 ATP5MF CPXM1 AF111167.1 LOC124907998 EFHC2 NFATC1 SHMT1 NAP1L1 TOMM34 SMAD1 ZSCAN16 CCT5 SAXO6 TSPAN15 BCAP29 CFAP52 AC091271.1 ZNF408 RBM17 ALG3 DNASE1L1 LEPROTL1 AP5S1 SYCE1L
ENSG00000234895 TIMM9 NFYB ENSG00000236514 BRIP1 TMX2-CTNND1 NBPF3 STING1 RAD21-AS1 AL160291.1 AC022916.1 ZNF213-AS1 CCT3 H2AZ2 MSH2 ENSG00000270986 ENSG00000239828 ZFYVE27 RTN4R RNF10 PLBD2 SNORA73A MTHFD1L SH3RF1 TRMT44
AC023469.2 ELP3 CASD1 CYTH1 POLK SMG6 GLRX3 MPHOSPH9 GGACT ZNF606 TMEM223 PARN GPT2 LINC01003 LINC01010 MACF1 ENSG00000264057 MADD HPS6 RAB33B NOB1 CNOT4 MIR4268 MIEN1 ARRDC3
ENSG00000260340 VAPA TRAPPC3 AC092120.1 P2RY14 COMMD7 SRFBP1 MIER2 RPS28 AC093423.2 TSNAXIP1 SNTG2-AS1 XPO1 H3C12 SLAMF6 EEF2 MRPS14 IFT25 MAST4 LINC01960 ENSG00000203546 MEF2D KIF3B H3C6 XPO4
MILIP ARL4D THOC7 MPST ARHGAP11A ZXDC GNAI2 KLC2 NKG7 AL683813.1 MTTP PDLIM7 ABRAXAS1 SPRYD3 TTYH2 COQ8A DPP4 ENSG00000260572 FGF11 ZFTRAF1 RDH11 TMEM200A MIPEP TTC17 CNNM4
ANXA4 PAOX RPA1 CD81 TRAF6 RAPGEF3 DCTD NLRP1 CPTP WBP2 PLAAT4 IARS1 UBAC1 AKR1D1 SAFB2 LMAN2L ITPR2 VAC14 ENSG00000265794 CCDC15 CBFA2T3 HOMER2 SNX15 NDFIP1 RDX
LINC01259 PDF ENSG00000184220 TSC22D3 TSTD1 KIF23-AS1 PAN3 ENSG00000279489 ZBTB11 HLA-H AC005785.1 SPOPL PHKA2 AC135371.1 ENSG00000226314 AP4B1 GPR55 STIM2 PTGES3L CDH15 HMG20A ATP6V0D1-DT AC008115.1 AL136985.2 LILRB2
MTHFSD BET1L ZMIZ2 TH USP2 RPL7AP83 SYCP2L PRR14L DUSP4 TOX2 RPL6 PRPF39 LOC105370777 LMBRD2 PTPN23 XPO7 ATXN2L KCTD16 SMIM7 ITGA7 AC092634.4 MBOAT7 TMEM39A ACP1 CBX5
KMT2D ENSG00000213608 GPR132 RCC2 ZNF767P CENPT ERMARD DDX39B-AS1 SAV1 UFSP2 RFX8 NSUN6 MAP2K5-DT AL136309.4 LRRIQ3 SLC30A6-DT RNU12 C17orf100 PIGN TMEM60 AC079949.1 SAT1 LINC00343 ENSG00000249249 ADRM1
SWI5 TSR1 SLC16A1 SLC25A35 AL139349.1 LINC02028 SNRNP200 TNKS KLF7 ENSG00000277041 PPTC7 LOC107986277 AC016027.1 LINC01558 THAP7 CCR4 TELO2 MCU ENSG00000255326 NCBP1 TCF7 YPEL5 ORC3 RASGRP1 ETV6
KRT10-AS1 SHKBP1 HOOK2 LOC105372480 TIMM17A SLC36A1 ANKRD13B FBXL6 RFX3 ADAMTS17 TMEM123 HSP90B1 PSMC5 DHX38 RPS4XP16 HOXB3 OSM RSPH3 SLC39A13 AQP6 SH2B1 SLC68A1 ZNF705A CYP19A1 OPN3
RAB33B-AS1 C19orf44 RHOXF1P2 SLX4IP FAM13A ENSG00000271002 NPHP4 MIR762HG NLRC3 NOP58 NSD3 ENTREP3 MCRIP2 ENSG00000237550 SUCLG2 DOCK5 RBM47 CHMP4B AP001442.1 GID4 REXO2 CEP295 ENSG00000278275 PKN2 SLAMF1
LAMC1 ZNF182 SH2D3C ITGB2-AS1 HSDL1 PRH1-PRR4 SRSF3 MBNL1 RAD9B TIAM1 ZDHHC21 LMNB1-DT GOLGA4 PRKCH ECI1 ENSG00000180019 MAP3K2 SLC71A2 ARB2A GMPPA HRAS CERCAM SPTBN4 RANGAP1 IL5RA
ENSG00000261190 PIK3C2B RANBP3 AL117332.1 DUSP12 TMEM131L CDC16 ACSL6 AC093484.2 URB2 ENSG00000263013 ENSG00000269303 ENSG00000238290 PC AVIL RBMX2 SRSF11 DCLRE1A PAQR4 WDR24 NGRN THOC5 TPM3 IDH3G TRIQK
FAM171A2 TXN ENSG00000254765 BBS10 RPL23 TRAV29DV5 KLHDC2 FN3KRP GM2A NTHL1 AC008897.3 CYB5B XXYLT1 GK5 HEATR5A-DT KLRD1 ZNF395 CELF1 ENSG00000249312 RN7SKP190 GANC ACRBP RBAK-RBAKDN LSP1 ENSG00000248101
RPL15P3 SLC2A9 LOC100996660 SHARPIN METTL3 ENSG00000276805 HAGH LINC02432 SPMAP2L RNU6-429P IRAG2 AC091564.2 FBXO48 DENND3 MTND5P11 LOC124900406 PSD ENSG00000244036 XRCC4 ARFIP2 ENSG00000225978 FOXK1 MRPL2 CDKN2B-AS1 CCDC144NL
MAPKAPK5-AS1 ARFGEF1 PRORSD1P SKAP1 ZNF84-DT C11orf68 RNU6-1105P IFI27L1 GSK3A MEMO1 KXD1 BRPF1 AC027088.1 TMEM185A CNOT11 ENSG00000236352 ENSG00000263884 NOL12 BCL6 PRRT2 ADAM22 C1orf105 MLH3 SQLE-DT AL590705.1
OAS1 CCT2 MESP1 PDHX LTBP4 PHF20L1 MYL12A FZD5 TSHZ1 NKAIN4 MIR221 DTD2 CCDC124 H2BC8 ENSG00000226965 ENSG00000278324 KLHL32 CHCHD6 ANKMY2 MDH1 ETFA GPALPP1 SLC39A9 SCAT8 CD226
MIPEPP3 KSR2 OCRL USP25 PLEKHA1 NBPF11 C16orf95-DT AK7 JTB AMMECR1L MIR449C ESF1 LINC02901 H2AC20 KBTBD11-OT1 SSBP3 BTBD2 AC004817.3 ENSG00000274949 ENSG00000259060 SERPINB5 ZNF609 NT5C3B RPRD1A PATJ
WDR47 ZFP69B AC145124.1 ACSM3 UQCC2 HEG1 CDK5RAP1 TNIK ENSG00000242759 SSBP1 ENSG00000263620 SENP3 KDM4B PSME2P3 PATZ1 TMEM198 ATP2A1-AS1 MIR3681HG PPP4R1 EIF4A2 SNHG32 SETBP1-DT ENSG00000223768 TTC7B ANGPTL6
AC055811.3 NOMO2 ATL2 HMBS MT-TQ H2AC14 CARMIL1 ZNF487 RGL2 MIR210HG ELOA DYNC1LI2 AC116351.2 DDX3X ZNF585A AC211476.2 SEC14L1P1 MRNIP-DT UBAP1 CHEK2 AL589843.1 ARPC2 PRDM10-DT ENSG00000213673 CCNB3
YAE1-DT ENSG00000226664 ENSG00000224358 ZNF808 ENSG00000255136 RPL9P24 ENSG00000230310 EIF4A3 SERBP1 SERTM2 CHRNB3 ENSG00000248693 TRAV10 ENSG00000279030 HPCAL1 TNFRSF8 MCUB HACL1 RCL1 IFT20 ENSG00000258325 NRBP2 ENSG00000179082 FLJ33534 AL356441.1
WDR12 ZNF585B NIPSNAP3A MPV17 MAP2K2 ARHGAP12 SRRM1 FXN H2AC25 ENSG00000239523 GMPPB DENND1C ACSL4 LY75-CD302 EXTL3-AS1 UBASH3B HMGXB3 DENND6A APOBEC3F RCOR3 AC016405.2 MTERF4 LINC02321 SOCS4 HAUS5
AC009560.1 ENSG00000280571 ZNF48 PDE1A MTUS1 TMEM138 SCGB1D2 SLIRP PGAP4 AZIN2 ENSG00000266302 HECW2 SPC25 ZNRF3 ALG11 PRH1 AFF4-DT TPRG1L PIGT NSMCE3 MRPL37 DNAL1 SEC14L2 ENSG00000229647 TMEM143
LIMD1 ENSG00000277830 NET1 SLC9A6 MIR1185-2 GMEB2 HYOU1 PIN1 ABTB1 CEPT1 UBXN2B ENSG00000261496 LINC01315 AQP3 ENSG00000233357 CRYBG1 NR2F1-AS1 SGSM3 ENSG00000255507 CNP SIDT1 TEX30 LINC01465 TMEM121 PPP3CB-AS1
TOE1 NCOA2 NANS ENSG00000262304 MSRB2 RNASET2 ENSG00000251661 PPP4R3A LOC124901990 RFC2 TMEM182 PHLDA2 OASL HASPIN PDXP-DT GOLPH3 CFAP70 ENSG00000229017 LINC00244 TSPAN6 SPATA6 EGLN3 ENSG00000258999 AGTPBP1 MINDY2
ENSG00000269945 ENSG00000283352 SPCS2 RPS17 YAE1 EDEM3 ENSG00000254929 MAFTRR DNAAF4-CCPG1 AGPAT5 CLN3 SRD5A3-AS1 SUGT1 VTA1 LTB TSNARE1 MDH2 SHFL NUP88 PPP1R3C SEC24A GTF2IP12 SYPL1 EIF4E2 CSNK2B
ACADS CSNK2A1 OTUB2 PLEKHA3 PDE4A ENSG00000261227 REEP5 FDXR TIMM21 ANKRD24 COPS7B EOMES MXD3 PRKCQ CALR AC022201.2 ENSG00000227036 TRIR DUT CAMK1G VARS2 SSRP1 ZNF844 DPH7 CDC42EP3
DYNLT3 FBXO42 MTERF1 NCOA7 LINC00471 HEBP2 THAP9-AS1 TMED4 SKA1 ENSG00000272894 SLC75A1 ZNF560 PRKY SSBP2 UNKL RBM12B COASY ZNF430 ZKSCAN7 GIHCG PUM1 MPPE1 UTP15 TMED9 IGF1
MTFP1 SARS2 MDH1B ELAPOR2 MRPL51 CCDC86-AS1 TTLL6 DHX40 RBL1 AC100793.2 CHST2 ALKBH8 FBXL16 PSMG4 ZNF410 PPP1R7 ENSG00000223282 RNASEH2C AC011815.1 XPC AC125494.1 TSHR SACK1E ZYG11B MLF2
MBD3L1 NIF3L1 UNKL-AS1 FBXL12 PNPO DCAF8 CES2 ZNF638 RTP1 ARID1A LLGL2 COX17 ADSS2 AP001046.1 YTHDC2 GALM MLX HECA CD8A GFER ENSG00000223485 TBC1D2 MCTP2 WDR87 RPL28
KIF22 PPAT POLR3G RECQL UBTD1 MRPS27 WRNIP1 RNFT1 ENSG00000182057 DEK KCTD11 BTNL12P CELSR2 CYP46A1 C10orf95-AS1 SLC4A5 NOL9 SMARCD2 BPNT1 STAP2 LPXN RBM10 LCORL ENSG00000229947 EFHD2
MAML1 ENSG00000226410 RUFY2 ACD HNRNPF IFT27 AAR2 SLC25A30 HS3ST5 ITGA5 NRL ATG4B RAB29 HIST1H3C MCM3AP ENSG00000224078 RRP1B ENSG00000253633 SNORA14B AF129075.2 STUB1-DT UGGT1 RCAN3 MAP4 SLC35E3
SYNGR2 H1-3 ATXN10 SMARCAD1 H2AC8 NT5E SSR1 RNF40 SENP2 KAT6A AARS1 C2CD2L RESF1 TMEM232 MFSD11 ENSG00000251161 IL2RA LINC01124 MAGOH SYS1-DBNDD2 BTG4 LSM12 LDLRAP1 ENSG00000245910 FCHSD1
NTRK1 LINC01777 MPC1 RASD1 SLC41A2 AC015819.2 ENSG00000249293 CA8 AC008567.2 ANKRD17-DT REV3L ENSG00000230124 ADH5 C1GALT1C1L RGS2 HSD17B1-AS1 ASF1A PRR14 MTMR1 NABP2 ENSG00000227776 CTC1 ENSG00000223725 PDLIM5 FOCAD
ENSG00000256379 RFC5 KCNAB3 ZFYVE26 BTN3A3 EOGT HMGA2 MRPS16 MRFAP1L1 HADHB TMEM258 ZNF333 SNHG25 RPS15A ELMOD2 DCAF15 CD5 FZD2 PTPN22 RBM26 SYTL3 LBR MYL12-AS1 APOL2 SNORD101
CIT CRY2 ENSG00000270513 KEAP1 AC027682.6 ENSG00000233797 ANKRD52 LEKR1 ERAP2 ENSG00000260410 AL645608.8 KCNIP3 ANP32B SIX5 ESCO2 RNASEH2A WASHC4 CYSTM1 RPL30 METTL1 ANG ZNF276 RUSC2 SIGLEC17P ENSG00000260479
PTPRF SIGLEC12 CD2AP SLC10A7 KDSR ENSG00000268193 SLC35A3 NCAPH2 GPR3 EIF3K SMIM14-DT NSMCE1 DDX46 AC068205.2 WASL RBM26-AS1 TMEM40 EGLN2 STOML1 GOLGA1 PKIB LIPG SLC9A8 MGAT5 TIMM13
STARD5 ETV2 IRF2BP2 SLC9D1 C5orf52 CA2 RBM41 FABP5P3 AEN BTG2-DT H2AC15 ANTXR2 IFI30 INTS4 NOM1 STN1 ENSG00000254635 SLC2A6 AC136475.7 LIMA1 TOMM70 HECTD1 ENSG00000233975 STAG1-DT TMA7
NUDT6 LRP2BP MPHOSPH10 SNORA70B ZNF551 MIA3 SSU72 TNKS2 ENSG00000279753 Z99774.1 LPAR6 ENSG00000264714 ARHGAP10 ZBTB8A DPAGT1 ENSG00000261416 ACBD3 RUVBL2 MPP7 SERPINE2 DCAF7 ENSG00000264187 PTGFRN CRTC3-AS1 PNRC1-DT
KPNA2 CCDC6 UBE3D CD9 TRIM62 SNORD116-1 TRPT1 PLRG1 MXD1 POMGNT1 UQCRC2 MYLIP ZNF561 PRR4 STAMBP TMEM179B C19orf53 PSMB9 KMT5C ENSG00000229666 GCC2 NLK RD3 ENSG00000229204 KCTD15
EIF2AK1 ENSG00000229097 ENSG00000237879 EFCAB14-AS1 SLC43A3 PRR3 NDUFS5 ENSG00000279775 ENSG00000272657 ENSG00000253227 TLN1 APTX C19orf73 KPNA3 ALG9 TMED1 RAB11A MB21D2 HDHD3 ENSG00000226944 APTR LUC7L3 SLC37A3 FAM86C2P WDFY3-AS2
SEC11C AKT1S1 TLE4 PRXL2C STOM SCO1 GLCCI1 USP30 AC010983.1 LOC101928965 CLIP1 ZNF346 TMEM161B DNAAF8 ENSG00000255339 ERO1A GLB1L PRKCE MKRN1 ENSG00000250299 TINAG SLC2A1 TMED7-TICAM2 RGS16 TEX261
ITFG2-AS1 SPAG1 GRIK4 ENSG00000237276 AL645465.1 CEMIP2 TRABD-AS1 ENSG00000279764 AC079171.1 ECHDC2 WNT2B MYSM1 PIGK SDAD1 MIR3178 ARL1 MGMT SLC60A2 FRAT1 STK11IP AL445645.1 DENND6A-DT TNRC6B PABPC5 STAP1
BNIP2 DMTF1-AS1 ENSG00000196741 MLLT1 CHUK RAPH1 SQLE MTX2 AL109811.4 FBRS COX10 RNPC3 TMBIM4 RPS11 PIAS2 UBE2D3 TSKU-AS1 POLR2J3-UPK3BL2 ABCF1 RANBP1 DDB1 ENSG00000223509 ARL6IP1 MCOLN2 ENSG00000254762
ENSG00000272525 GPR108 GPR183 DNAI1 HPS4 CCP110 TARS3 S100A4 AC004908.2 RNF4 ENSG00000281311 AL512649.2 DDX60L MTM1 TBC1D5 KANK2 ZNF236 B3GNT9 SIRPB1 SEPTIN1 PHC3 SF3B3 BTG3 AL139286.2 DDX51
TRIM59 THAP1 MSRB1 MICAL1 TMEM147 ST3GAL4 CYC1 GSR MRPL30 CRBN ENSG00000213778 IER2 TIGD4 DEFB134 IFI35 UBA6 AMDHD2 ENSG00000240063 ARPP19 LASP1 ZKSCAN1 GEMIN5 IDI2-AS1 AC006116.9 RIT1
TBC1D32 RSL24D1 PTAR1 PLEC HENMT1 SNAPC2 MIR1915HG DUSP7 HMG20B PLS1 TMEM222 AC136475.5 NEK11 WIPF2 ENSG00000278593 LOC101928893 RNA5SP493 SNX30-DT BACH2 NRF1 PPM1E SAC3D1 BRF1 MAPK1IP1L AHCTF1
TMC1 ERLIN2 CDC14B TRPC1 LANCL2 ENSG00000264772 C1QTNF1 MAL2 SMCR8 RPS15AP6 PPIL4 AC008763.1 PPP1R3B RND1 TRAJ7 DDI2 SLC25A46 SREBF1 MIR106B AC009163.7 PLEKHG1 SLC9A7 PKIG INAFM1 ENSG00000266904
BMF ZNF771 ENSG00000242444 RMI2 USP32 CDK5RAP2 PTGR2 ATP23 ENSG00000275372 MX2 FREM1 ANKRD33B AC005625.1 KIAA1217 ENSG00000258728 ALG10 TMCC2 B9D1 UBE2M RP2 BCAR4 C1QL3 CLEC2A FIMP1 PRR7
TNKS2-DT BMP1 MINPP1 RAD18 FKBP11 CEP290 QPCTL IL12A ENSG00000255513 AL109945.1 TK1 FKBP4 GIT1 WDR35-DT MIR4519 RNF41 LINC02572 UTP23 YIPF4 NATD1 SLMAP AC015802.4 PEX12 HSD17B4 ENSG00000273106
SLC25A42 RUSF1-DT HMGB2 ATP2A2 RABEPK ENSG00000270236 OR10S1 ENSG00000280440 TMEM147-AS1 RNF135 POLR1F MRPL14 CMAS ZKSCAN8 CTPS1 TAX1BP1-AS1 CASC2 PLSCR1 ENSG00000276302 RNA5SP180 NIT2 RNF38 UBQLN1-AS1 LINC01258 DDX27
MAL AL356752.1 ENSG00000257433 TRPC6P7 EDA STPG1 ATF5 ENSG00000229590 SUGP2 NDUFA10 CALCB KCNQ2 H2AC17 ALCAM ATP1B2 ENSG00000228242 NDUFAF1 MRPS28 SLC25A22 UTP25 ENSG00000272057 P4HA1 PRPF3 ENSG00000254887 RPL23A
ALDH9A1 MTND5P8 BMS1P4 PSEN1 JAG1 ERGIC1 GNA15-DT ENSG00000271200 SLITRK3 ADPRS SS18 AP2A1 FAM174A RNA5SP202 NOPCHAP1 ENSG00000215483 TSPYL1 SLC2A1-DT LINC01128 AC133106.1 PDGFB TNFRSF21 DHX9 LINC01972 ENSG00000245261
RAD1 ZNF91 SCARNA2 CAD CFAP57 TRAV36DV7 PDCD6IP AC091488.1 MAP3K12 TCTN2 FMO5 NAPSA ZCCHC7 POLR2H DMKN GPR137C TESK2 PXK MINDY3 AC100778.3 TXNDC11 LINC01625 UTP14A COX10-DT NPTN
HDIP1 TRAF4 PRPF38B BCL11B AC008543.5 LTBP1 IL33R UHRF2 ZNHIT1 NMT1 LOC105274304 EBI3 ENSG00000236153 GPER1 DIPK2A FIZ1 YTHDC1 MKRN2 MRPL3 ATF6B RANGRF ENSG00000205534 ZFYVE9 ZCWPW2 NACAD
HELZ EPG5 WDR54 ZNF436-AS1 LENG9 BMPR2 VDAC1 DTD1 TSPAN10 TM6SF2 MIR4453HG AC010997.5 AC005618.1 DOLK DKKL1 MIR3665 ENSG00000260927 SAMM50 SNORD84 CEP70 GTF2B THEM4 TOMM22 DNAAF4 LINC03053
LOC107984643 ENSG00000225969 GBP4 TSN ECI2-DT LOC124904613 SLC7A7 MSN RNF145 NAGK ENSG00000253582 PRELID2 WDR20 FBXW5 TMEM14B-DT TMPRSS11D AC118553.1 ABHD14A KCNN3 DIABLO TNK1 SEPTIN10 MAGED2 RPS5 TIGAR
MIR3143 STAG3L3 UBTF MOGS KBTBD11 ACTN1-DT ERCC6L2-AS1 TRIM9 MYDGF APLP2 CAPS ENTPD2 USF3 SRD5A1 RPL32P30 MIR22HG TTK AC008655.2 ENSG00000212978 TGS1 PRMT5 VPS36 NPHP3-ACAD11 SLC60A1 SLC2A4
PPP1R3D NCOR2 ZMYM1 ENSG00000228201 AC002310.2 SRPRB ANKRD55-AS1 SLC9A9 SLC15A4 LOC124903667 AMZ2 NUAK2 VPS8 NRGN LRRC40 ENSG00000232298 PEX7 IRF2BPL ARHGEF12 RNA5SP335 CNGA4 ENSG00000228288 ANKRD20A5P AP001496.1 PKM
POGLUT3 CARF MZT1 IGHV1-3 ECT2 FLNA TUBE1 MED7 FAM187A UBR4 SPOCK2 MTHFD2L PSMD4 RN7SL649P PAQR3 ATP7A KDSR-DT RNF157 AC012676.3 SIX3-AS1 DNAJC27-AS1 ARMC2 ENSG00000260007 HAUS5-DT ST6GALNAC4
